# positive regulation of triglyceride biosynthetic process

Organism: Macaca mulatta
Source: Gene Ontology annotations
Aspect: biological process
Evidence codes: IEA electronic annotation

Any process that increases the rate, frequency, or extent of triglyceride biosynthesis. Triglyceride biosynthesis is the collection of chemical reactions and pathways resulting in the formation of triglyceride, any triester of glycerol.

Genes annotated directly: involved in, IEA (9):
- CNEP1R1 (CTD nuclear envelope phosphatase 1 regulatory subunit 1)
- KAT5 (lysine acetyltransferase 5)
- LDLR (low density lipoprotein receptor)
- NR1H2 (nuclear receptor subfamily 1 group H member 2)
- NR1H3 (nuclear receptor subfamily 1 group H member 3)
- PLIN5 (perilipin 5)
- SCARB1 (scavenger receptor class B member 1)
- SLC27A1 (solute carrier family 27 member 1)
- SREBF1 (sterol regulatory element binding transcription factor 1)

Identifier: GO:0010867
Synonyms: positive regulation of triacylglycerol biosynthetic process
Parent terms: is a regulation of triglyceride biosynthetic process; is a positive regulation of lipid biosynthetic process; is a positive regulation of triglyceride metabolic process
Regulates: positively regulates triglyceride biosynthetic process
